# HMGN3 (high mobility group nucleosomal binding domain 3)

Organism: Homo sapiens
Source: ChEA3 tissue library, muscle
Content: genes co-expressed with the factor in samples of this tissue

Co-expressed genes (300):
GNG5, PNKD, PCBD1, ATP5MC3, SMIM30, MDH1, ATP5PF, SRP14, ISOC1, CAMTA1, COX6C, GSTA4, CREM, UQCRH, CLDN9, AMT, ATP5F1A, ATP5MG, RNF5, ATP5IF1, PRDX2, MOAP1, TRAPPC6A, H3-3A, BEX4,
ATP5PO, ROGDI, NDUFA6, CIAO2A, SMARCD3, ATP5MF, ATP5MJ, FXYD6, KLHDC9, ATP5F1B, COX6B1, ATP5F1C, TMEM141, AASDHPPT, HIGD1A, TMEM14B, GALT, AMHR2, MOB4, COXFA4, APOO, NDUFA1, COA5, CIB2, PAIP1,
PPP1R14C, GET1, TMEM69, TSTD1, SPINT2, ZNG1B, SLC30A3, ODAM, AIFM1, TIMM17B, CTNNBIP1, SNRPN, ATP5MC2, ENTREP1, CIRBP, HSDL1, GABARAPL2, MTX2, SKP1, NDUFS5, NDUFA12, BEX1, HACD1, MT-CO3, MAGEF1,
EIF1B, DMAC1, DMAC2, NDUFB8, MGST2, PDHA1, LAPTM4B, ASH2L, KLHDC8B, EFNB3, ATP6V1G2, OCIAD1, MYL3, CYCS, PDHB, TPM1, DMRTC1B, BZW2, MYZAP, TMEM126B, ATAD1, THEM4, CCDC160, MRPL32, NFYC,
ANKMY2, SH3BGR, RBX1, BEX3, COX4I1, CA11, CIAPIN1, SERF1B, PPIC, BEX2, MGST3, PMPCB, FH, PHPT1, PRXL2A, NDUFA5, ATP6V1G1, PRDX5, IRX4, NDUFB6, NOAZFP, KGD4, ZSCAN1, NCBP2AS2, PET100,
TMEM163, TIMM8B, SPSB4, CISD1, MTHFS, GHITM, JUP, ISCA2, GCHFR, ACOT13, CCDC34, COX17, UBL5, KCNN2, ATP5PB, GSTK1, BCAT2, EFNA1, MRPL47, PUDP, CLGN, HIGD2A, MYCN, SDHAF3, NDUFA13,
IGSF3, PPP1R13B, MYL7, COX14, MTCH2, RAMAC, PLN, LYPLA1, COMMD7, ACOT2, MACROH2A2, HMGCLL1, NUDT17, SELENOW, HEY2, PFDN1, NDUFB2, NUDT16L1, GCK, CIMAP3, HDHD2, NDUFA2, NDUFAF4, SMYD2, ATP5F1E,
NDUFA8, EID2, BANF1, NAA40, OR7E14P, ATP5MK, IFTAP, HMGB1P1, NDUFAB1, ATP5MC1, AP1S2, CCNB1IP1, SCMH1, PAGR1, MYL4, UQCRQ, COX7B, NDUFB5, HINT1, UQCC2, ISYNA1, NREP, MLF1, RBM38, MT-ND3,
MYH6, SH3GL3, ANAPC16, GBA2, TTC32, HDHD3, ZC4H2, MCRS1, PTH1R, RWDD3, IFI27L1, TRH, OGDHL, COX5A, MRPS26, PRDX3, PDE6B, LDHB, SLC35B1, PPIL1, CRACR2B, MT-CO1, NDUFC2, SLC25A3, NAP1L3,
MKRN1, COX8A, WNT11, MT-CYB, GNAS, TMEM179, COA3, FAAH2, CREB3L4, SDR39U1, FGFBP3, ZNF204P, ACTR10, SNRPC, BTF3L4, TMOD1, FANCL, ATP1B2, SMIM19, MRPS7, NDUFS6, FAM78A, RD3L, GCA, HSPB7,
ACYP1, CDH3, NAXE, SNU13, MKKS, ECI1, ATP5PD, IMPA1, MCUR1, COX7C, SMIM10L1, ANXA3, GREP1, GATA4, DECR1, FAHD2B, KLHDC3, DIPK1B, TRIM24, TOMM6, TMEM223, NDUFA11, GGT2P, GAL3ST3, ZNF415,
ICA1, TMEM14C, CENPVL1, RP11-141O19.1, NAALAD2, OARD1, DNAAF2, HDDC2, NDUFC1, RBPMS2, FUNDC1, MTUS2, CTSV, COX7A2, GNG7, SELENOK, NT5M, LAMTOR5, PPCS, UQCR10, TBKBP1, IL11RA, SCOC, NDUFB3, SUCLG1
